protein deglutathionylation
Saccharomyces cerevisiae S288C, Gene Ontology annotations

The protein modification process in which a glutathione molecule is removed from a protein amino acid by breaking a disulfide linkage.

Identifier: GO:0080058
Synonyms: protein amino acid deglutathionylation
Parent terms: is a protein modification process
Aspect: biological process
Evidence codes: IDA direct assay; IGI genetic interaction; IMP mutant phenotype

Genes annotated directly (2):
- TRX2 (thioredoxin TRX2): involved in, IDA PMID:20074363; IGI with TRX1 PMID:20074363; IMP (has input YVC1) PMID:27708136
- TRX1 (thioredoxin TRX1): involved in, IDA PMID:20074363; IGI with TRX2 PMID:20074363
